# Grhl3

Organism: Mus musculus
Source: miEAA, miRTarBase mature

microRNAs (11):
- mmu-miR-344e-3p
- mmu-miR-669j
- mmu-miR-410-3p
- mmu-miR-344d-3p
- mmu-miR-448-3p
- mmu-miR-466b-3p
- mmu-miR-153-3p
- mmu-miR-466p-3p
- mmu-miR-669i
- mmu-miR-409-3p
- mmu-miR-466c-3p
